pyrophosphatase activity
Candidozyma auris, Gene Ontology annotations

Catalysis of the hydrolysis of a pyrophosphate bond (diphosphate bond) between two phosphate groups.

Identifier: GO:0016462
Parent terms: is a hydrolase activity, acting on acid anhydrides, in phosphorus-containing anhydrides
Child terms with annotated genes: exopolyphosphatase activity (1); inorganic diphosphate phosphatase activity (4); phosphoribosyl-ATP diphosphatase activity (1); diphosphoinositol-polyphosphate diphosphatase activity (2); bis(5'-nucleosyl)-tetraphosphatase activity (1); nucleoside diphosphate phosphatase activity (2); ribonucleoside triphosphate phosphatase activity (274); DNA 5'-adenosine monophosphate hydrolase activity (1); nucleoside triphosphate diphosphatase activity (3); bis(5'-adenosyl)-triphosphatase activity (1); DNA-3'-diphospho-5'-guanosine diphosphatase activity (1); 5'-(N(7)-methyl 5'-triphosphoguanosine)-[mRNA] diphosphatase activity (1); 5'-(N(7)-methylguanosine 5'-triphospho)-[mRNA] hydrolase activity (1)
Aspect: molecular function
Evidence codes: IEA electronic annotation

Genes annotated directly (3):
- B9J08_001217: enables, IEA
- B9J08_002554: enables, IEA
- CJI97_001389: enables, IEA

Further genes annotated to more specific terms (286):
B9J08_000018, B9J08_000032, B9J08_000092, B9J08_000105, B9J08_000175, B9J08_000187, B9J08_000223, B9J08_000264, B9J08_000287, B9J08_000435, B9J08_000573, B9J08_000646, B9J08_000657, B9J08_000659, B9J08_000670, B9J08_000705, B9J08_000719, B9J08_000818, B9J08_000880, B9J08_000912, B9J08_000924, B9J08_000960, B9J08_000969, B9J08_000979, B9J08_001105,
B9J08_001136, B9J08_001141, B9J08_001258, B9J08_001271, B9J08_001297, B9J08_001338, B9J08_001442, B9J08_001461, B9J08_001581, B9J08_001704, B9J08_001724, B9J08_001774, B9J08_001842, B9J08_001893, B9J08_001899, B9J08_001939, B9J08_002009, B9J08_002070, B9J08_002088, B9J08_002126, B9J08_002146, B9J08_002173, B9J08_002193, B9J08_002212, B9J08_002232,
B9J08_002346, B9J08_002388, B9J08_002399, B9J08_002424, B9J08_002491, B9J08_002607, B9J08_002615, B9J08_002618, B9J08_002647, B9J08_002675, B9J08_002823, B9J08_002855, B9J08_003172, B9J08_003189, B9J08_003262, B9J08_003323, B9J08_003327, B9J08_003338, B9J08_003361, B9J08_003467, B9J08_003610, B9J08_003663, B9J08_003771, B9J08_003774, B9J08_003778,
B9J08_003808, B9J08_003828, B9J08_003832, B9J08_003834, B9J08_003892, B9J08_003894, B9J08_003896, B9J08_003993, B9J08_004108, B9J08_004147, B9J08_004231, B9J08_004294, B9J08_004319, B9J08_004338, B9J08_004344, B9J08_004430, B9J08_004446, B9J08_004452, B9J08_004504, B9J08_004524, B9J08_004579, B9J08_004721, B9J08_004726, B9J08_004739, B9J08_004766,
B9J08_004850, B9J08_004853, B9J08_004913, B9J08_004932, B9J08_004970, B9J08_004992, B9J08_005033, B9J08_005042, B9J08_005044, B9J08_005115, B9J08_005166, B9J08_005186, B9J08_005190, B9J08_005258, B9J08_005341, B9J08_005418, B9J08_005430, B9J08_005436, B9J08_005452, B9J08_005478, CDR1, CDR2, CDR4, CJI97_000039, CJI97_000087,
CJI97_000092, CJI97_000097, CJI97_000103, CJI97_000116, CJI97_000167, CJI97_000190, CJI97_000216, CJI97_000270, CJI97_000288, CJI97_000300, CJI97_000355, CJI97_000431, CJI97_000442, CJI97_000476, CJI97_000479, CJI97_000480, CJI97_000499, CJI97_000576, CJI97_000645, CJI97_000659, CJI97_000661, CJI97_000706, CJI97_000825, CJI97_000836, CJI97_000898,
CJI97_000964, CJI97_001021, CJI97_001128, CJI97_001162, CJI97_001266, CJI97_001320, CJI97_001348, CJI97_001429, CJI97_001481, CJI97_001498, CJI97_001501, CJI97_001504, CJI97_001521, CJI97_001551, CJI97_001560, CJI97_001589, CJI97_001635, CJI97_001749, CJI97_001830, CJI97_001872, CJI97_001933, CJI97_001943, CJI97_001958, CJI97_001968, CJI97_001995,
CJI97_002211, CJI97_002232, CJI97_002279, CJI97_002366, CJI97_002377, CJI97_002385, CJI97_002435, CJI97_002503, CJI97_002554, CJI97_002560, CJI97_002566, CJI97_002600, CJI97_002619, CJI97_002661, CJI97_002669, CJI97_002672, CJI97_002688, CJI97_002728, CJI97_002754, CJI97_002759, CJI97_002777, CJI97_002827, CJI97_002869, CJI97_002879, CJI97_002911,
CJI97_003040, CJI97_003054, CJI97_003177, CJI97_003202, CJI97_003244, CJI97_003295, CJI97_003313, CJI97_003320, CJI97_003337, CJI97_003398, CJI97_003402, CJI97_003413, CJI97_003434, CJI97_003436, CJI97_003505, CJI97_003520, CJI97_003537, CJI97_003541, CJI97_003582, CJI97_003672, CJI97_003683, CJI97_003707, CJI97_003738, CJI97_003742, CJI97_003846,
CJI97_003850, CJI97_003856, CJI97_003880, CJI97_003890, CJI97_003905, CJI97_003907, CJI97_003961, CJI97_004037, CJI97_004051, CJI97_004125, CJI97_004127, CJI97_004129, CJI97_004136, CJI97_004162, CJI97_004171, CJI97_004192, CJI97_004210, CJI97_004295, CJI97_004347, CJI97_004357, CJI97_004383, CJI97_004464, CJI97_004483, CJI97_004494, CJI97_004510,
CJI97_004516, CJI97_004602, CJI97_004730, CJI97_004842, CJI97_004871, CJI97_004873, CJI97_004928, CJI97_004948, CJI97_004953, CJI97_004997, CJI97_005016, CJI97_005038, CJI97_005039, CJI97_005114, CJI97_005117, CJI97_005128, CJI97_005250, CJI97_005270, CJI97_005274, CJI97_005340, CJI97_005501, CJI97_005513, CJI97_005519, CJI97_005535, CJI97_005547,
CJI97_005559, CJI97_005561, CJI97_005604, CJI97_005702, CJI97_005705, MDR1, PMR1, RAD51, RAS1, SNQ2, STE6
